Relations of Homo sapiens FBXL3 in curated interaction databases, through Pathway Commons

FBXL3 interacts with BMAL1 (DIP) [PMID 23503662]; BTG1 (BioGRID) [PMID 22975506]; BTG2 (BioGRID) [PMID 22975506]; CAND1 (BioGRID) [PMID 23453757]; CDC34 (BioGRID) [PMID 10531035]; CEP57 (IntAct/BioGRID) [PMID 32296183]; CRY1 (IntAct/BioGRID) [PMID 17463251, 24085301, 25756610, 26186194, 27565346, 28514442 and 1 more]; CRY2 (IntAct/BioGRID) [PMID 17463251, 24085301, 25756610, 27529127, 31155351, 32937135 and 1 more]; CUL1 (BioGRID/HPRD) [PMID 10531035, 22268729, 24085301, 29103612]; HSP90AA1 (BioGRID) [PMID 22939624]; HSP90AB1 (IntAct) [PMID 22939624]; MAP3K7 (BioGRID) [PMID 33962073]; MSRA (IntAct/BioGRID) [PMID 32296183]; PER1 (DIP) [PMID 23503662]; PER2 (IntAct) [PMID 17463251, 20360068]; PICK1 (IntAct/BioGRID) [PMID 32296183]; PPP2R5D (IntAct/BioGRID) [PMID 28514442, 33961781]; RFX1 (IntAct/BioGRID) [PMID 26186194, 28514442, 33961781]; RFX2 (IntAct/BioGRID) [PMID 26186194, 28514442, 33961781]; SKP1 (BIND/IntAct/DIP/BioGRID/HPRD) [PMID 10531035, 23503662, 24085301, 28614300, 30596474, 32350066 and 1 more]; SLC25A31 (BioGRID) [PMID 33961781]; TCAP (BioGRID) [PMID 32937135]; TTC9C (BioGRID) [PMID 33961781]; UBE2D2 (BioGRID) [PMID 10531035].
FBXL3 is in a complex with CRY1 (CORUM) [PMID 17463251]; CRY2 (CORUM) [PMID 17463251]; CUL1 (IntAct/CORUM) [PMID 11961546, 14681455, 15520277, 17463251, 33234069, 34445249]; RBX1 (IntAct) [PMID 11961546, 14681455, 15520277, 17463251, 33234069, 34445249]; SKP1 (IntAct/CORUM) [PMID 11961546, 14681455, 15520277, 17463251, 33234069, 34445249].